GOBP_REGULATION_OF_SYNAPTIC_PLASTICITY
Homo sapiens, MSigDB 2026.2.Hs, GO biological process

regulation of synaptic plasticity

Exact source: GO:0048167

Members (191):
ABL1 ACE ACP4 ADCY1 ADCY8 ADGRB1 ADORA1 ADORA2A AGER AKAP5 ANAPC2 APOE APP ARC ARF1 ATF4 BEST1 BRSK1 C22orf39 CALB1 CALB2 CALHM2 CALM1 CALM2 CALM3
CAMK2A CAMK2B CAMK2D CAMK2G CBLN1 CD38 CDC20 CDK5 CFL1 CHRD CHRNA7 CLN3 CNTN4 CPEB3 CPLX2 CREB1 CRHR2 CTNNB1 CX3CL1 CX3CR1 CYP46A1 DBN1 DLG4 DRD1 DRD2
EIF2AK4 EIF4EBP2 ELOVL4 EPHA4 EPHB2 F2R FAM107A FMR1 FXR1 FXR2 GHSR GIPC1 GRIA1 GRIA3 GRID1 GRID2 GRIK2 GRIN1 GRIN2A GRIN2B GRIN2C GRIN2D GRIN3A GRIN3B GRM5
GSK3B IGSF11 INS IQSEC2 JPH3 JPH4 KAT2A KCNB1 KIT LGMN LILRB2 LRRC7 LZTS1 MAP1A MAP1B MAPT MCTP1 MEF2C MIR30B MIR320A MIR320B1 MIR320B2 MIR320C1 MIR320C2 MIR320D1
MIR320D2 MIR320E MIR324 MIR337 MIR342 MIR421 MIR433 MIR541 MIR545 MIR95 MME MPP2 NCDN NETO1 NEURL1 NEUROD2 NFATC4 NOG NPAS4 NPTN NRGN NSG1 NSMF NTRK2 OXTR
PDE9A PENK PICK1 PLK2 PPFIA3 PPP3CB PRKAR1B PRKCG PRKCZ PRNP PRRT1 PRRT2 PTEN PTK2B PTN RAB11A RAB3A RAB3GAP1 RAB5A RAB8A RAPGEF2 RARA RASGRF1 RELN RGS14
S100B SCT SCTR SHANK2 SHANK3 SHISA6 SHISA7 SHISA8 SHISA9 SIPA1L1 SLC18A3 SLC24A1 SLC24A2 SLC38A1 SLC4A10 SLC8A2 SLC8A3 SORCS2 SORCS3 SQSTM1 SSH1 STAU1 STAU2 STX4 SYNGAP1
SYNGR1 SYNPO SYP SYT12 SYT4 SYT7 TSHZ3 TYROBP UBE3A UNC13C VAMP2 VGF YTHDF1 YWHAG YWHAH ZDHHC2
